Organism: Caenorhabditis elegans
Source: WormEnrichr library GO Biological Process 2018
Set type: genes annotated to a Gene Ontology biological process

Genes (35):
- jac-1 (Fibronectin type-III domain-containing protein;Juxtamembrane domain-associated catenin)
- ubc-9 (SUMO-conjugating enzyme UBC9)
- lnp-1 (Endoplasmic reticulum junction formation protein lunapark;Endoplasmic reticulum junction formation protein lunapark-1)
- magi-1 (Guanylate kinase;Membrane-associated guanylate kinase, WW and PDZ domain-containing protein 2;PDZ domain-containing protein)
- dhc-1 (Dynein heavy chain, cytoplasmic)
- mex-6 (Zinc finger protein mex-6)
- wrm-1 (Armadillo repeat-containing protein wrm-1)
- lin-5 (Spindle apparatus protein lin-5)
- sam-10 (Single-stranded DNA-binding protein homolog sam-10)
- cdka-1 (Cyclin-dependent kinase 5 activator 1)
- unc-104 (Kinesin-like protein unc-104)
- unc-51 (Serine/threonine-protein kinase unc-51)
- spe-6 (Serine/threonine-protein kinase spe-6)
- sand-1 (Vacuolar fusion protein MON1 homolog)
- ain-1 (ALG-1 INteracting protein)
- aspm-1 (Calponin-homology (CH) domain-containing protein)
- aipl-1 (Anaphase-promoting complex subunit 4-like WD40 domain-containing protein)
- tbx-2 (T-box protein 2)
- madd-2 (E3 ubiquitin-protein ligase TRIM9)
- hmp-2 (Armadillo/beta-catenin-like repeat protein;Beta-catenin-like protein hmp-2)
- tmem-231 (Transmembrane protein 231)
- afd-1 (Afadin;FHA domain-containing protein;PDZ domain-containing protein)
- frk-1 (Fer-related kinase 1)
- ulp-1 (Sentrin-specific protease)
- brc-2 (DNA repair protein brc-2)
- egl-9 (Hypoxia-inducible factor prolyl hydroxylase)
- pry-1 (Axin-like protein pry-1)
- hmp-1 (Alpha-catenin-like protein hmp-1;Vinculin)
- ipla-1 (Intracellular phospholipase A1)
- cdk-5 (Cyclin-dependent-like kinase 5)
- ect-2 (Protein ECT2)
- ppk-1 (PIPK domain-containing protein)
- unc-14 (RUN domain-containing protein)
- mex-5 (Zinc finger protein mex-5)
- cmd-1 (Calmodulin;EF-hand domain-containing protein)

Set: regulation of protein localization (GO:0032880)
